# CDK4

Organism: Homo sapiens
Source: Harmonizome dataset Pathway Commons Protein-Protein Interactions
Set type: interacting protein
Association: protein-protein associations from low-throughput or high-throughput protein-protein interaction data
Measurement: association by data aggregation

cyclin-dependent kinase 4. The protein encoded by this gene is a member of the Ser/Thr protein kinase family. This protein is highly similar to the gene products of S. cerevisiae cdc28 and S. pombe cdc2. It is a catalytic subunit of the protein kinase complex that is important for cell cycle G1 phase progression. The activity of this kinase is restricted to the G1-S phase, which is controlled by the regulatory subunits D-type cyclins and CDK inhibitor p16(INK4a). This kinase was shown to be responsible for the phosphorylation of retinoblastoma gene product (Rb). Mutations in this gene as well as in its related proteins including D-type cyclins, p16(INK4a) and Rb were all found to be associated with tumorigenesis of a variety of cancers. Multiple polyadenylation sites of this gene have been reported. [provided by RefSeq, Jul 2008] (NCBI Entrez Gene Database, 1019)

Genes (1231):
H1-10, GOSR1, GNAS, EXOC6, PPP2R5E, SNX13, PPP1CA, HNRNPAB, ZWILCH, HSP90AB1, AIDA, NXF1, KRT9, H2AC19, TENM3, PPP2R1B, EXOC4, EFTUD2, BCKDHA, KIF20B, ARL1, RPL23A, TSPYL2, NOP10, YES1,
YWHAB, FER, OSBP, RAB17, XPO1, GRB2, LRP10, SGK3, SRPK2, CLTB, MNAT1, GABARAPL1, SMC4, TRRAP, EIF2AK2, SERPINB13, VTI1A, SYNJ2BP, PRDX4, DIAPH1, CKAP5, PRKAG1, ADAM10, RPS3, ALYREF,
DOCK6, DST, MAPK8, BET1, GOSR2, MYO1C, SF3B1, KIFBP, QARS, KRT24, KHSRP, ATP6V1E1, STK38, MYH9, ATRIP, DGKQ, CPNE1, CRKL, SCFD1, SPTAN1, ATP6V1A, VPS26A, RTCB, ANXA1, H2AC4,
CHORDC1, SEPTIN7, SFN, MCM3, SNRPG, FTSJ3, ACTBL2, UPF1, RBL1, RPL26, ARAF, HACD3, SEPTIN10, VPS37B, AP2B1, TGM1, BLOC1S5, TBC1D4, CNN2, E2F2, S100A8, SF3B2, PLOD3, YWHAE, AGO1,
RAB6A, GLYR1, SEC61A1, DDX17, PRMT5, GPRC5A, VAMP8, POLR2A, COPZ1, WASHC2A, HNRNPH1, VIM, PPP2R2A, MCM5, SERPINB3, SAR1A, CCNH, USE1, LGMN, TOM1, NUCLEOLIN, PLA2G4B, SPECC1L, CLTCL1, HNRNPH2,
PPP1R9B, RINT1, LRCH4, SMC3, ATP6V0C, CHMP1A, CDKN1B, ATP6V1C1, U2SURP, SEPTIN11, CLTC, HNRNPF, ALDOC, PPP2R2B, NOP56, NRBP1, GIGYF2, SNX5, RPLP2, IGHM, ATP6V1C2, PTPN1, OGT, TUBA4A, SSR4,
RPL34, SEL1L, TUBB, PGAM2, CFL1, KRT6B, SCAMP1, AP2A2, GLI1, PLEKHA2, CAPN1, CADPS2, CHD4, RPS10, AIP, RBM14, PRKCI, GNAI2, PDCD6IP, PRKCD, RASSF1, SFPQ, PTP4A1, BRIX1, PYGL,
IL15RA, PGAM5, RPS14, RPS19, DNAJC10, GART, SRSF1, RPTN, LMO7, MYOD1, RSF1, TPX2, HNRNPUL1, ACOT11, EPB41L2, ERLIN1, COPB2, CENPF, CEBPA, CDK5R1, COG3, STXBP2, SAP25, AHNAK, TAP2,
MAPK14, STXBP3, HSPB1, MAPRE2, VTN, EPDR1, NSF, KRT76, PLS1, CTSA, POLD1, CSNK1A1, RPL11, NACA, EEF1A2, CDKN2D, ANXA4, ARHGAP21, RPS9, AGO2, SYK, E2F3, PPP1R7, DHX15, NUDCD3,
IMPDH2, MYC, MOSPD2, RPS16, CDK11B, LGALS7B, SDHA, MCMBP, MAP2K4, PKM, SAP30, PRPF39, MID1, FKBP4, C1QBP, PIK3C2A, EIF2D, HSPE1, H2BC21, VPS36, IQGAP1, ATP6V1D, NPM1, KPNA2, AMPD1,
CENPV, PLS3, TXN, EPS8L2, VAMP7, FLOT1, NIPSNAP2, PGD, VPS33B, GNA11, SDF4, OTX2, HNRNPC, HSPA1B, RPA1, SCAMP3, PLEKHF2, TEC, RAC1, HSPA1L, HSPA5, SMC2, DDX21, CANX, PLEK2,
DOCK5, RAB23, VTA1, PLIN3, RCC2, FLG2, GFAP, SIN3B, PRDX1, CLIC1, PKP1, NCOA7, ATP6V1G1, CSN2, BAG6, KLC1, SNX14, USP8, H2AC20, PSMB2, UBTF, CLTA, VPS25, DNAJC7, RANBP17,
NSMAF, RPL6, SMAD4, CAD, IGF2BP1, SLC25A5, PDIA6, COPE, RHOA, DYNC1LI2, SEPTIN14, EXOC7, CDK3, VPS33A, DUSP3, STX5, ARL6IP1, NEDD4, RPL27, RPS17, UCHL1, MAP3K7, DSP, RAB11A, RACK1,
RPS13, YWHAQ, TP73, FRMPD3, PKN2, S100A9, HDAC1, TRMT2A, E2F5, PRP4K, MCC, CHMP5, UNC93B1, CDK1, ATG7, RAB3GAP1, EIF2B3, IKBKB, PIK3R1, KIF5B, TRAP1, PPM1B, ACTN1, BRCA1, MOV10,
MDM2, TAGLN2, IQGAP2, PSEN1, EXOC8, ERBB2, RBX1, RPS7, CUL1, EXOC3, MAPK1, UBC, CAMK2D, RAB7A, SNX2, CAB39, ARHGAP35, CAT, RAB10, DDR1, KPNB1, ERLIN2, PHB1, IKBKG, PPP2R1A,
ACTN4, HSPD1, DGKK, JAK1, IFIT1, EPHA2, HMGXB3, PRKDC, CDIPT, SNRPD1, PRMT1, LDHA, ASPSCR1, SERBP1, MYOF, SNRPB, PML, AP1M2, TUBB3, SRSF5, RAB2A, TUBB4B, PLOD1, TRIM28, STRN,
CDC37L1, FUS, JUP, STOML2, SRP14, SLBP, AGL, NCOA2, RPS24, ANXA5, STX4, MCM2, WDR33, CSNK2A2, CNPY3, MDH2, ARHGEF6, WASF2, PRKAR2A, NONO, DHX30, PIK3C2B, SEC24A, RABAC1, ARHGEF12,
COPS5, RPS20, SEC61B, TRA2A, ELAVL1, VPS18, KRT77, CDC42BPB, TIA1, SNRNP200, KRT75, MAD2L1, PITPNB, RBL2, H2AX, CDK7, FNIP1, ULK3, GOLIM4, AP3B2, DAZAP1, YBX1, POF1B, NIPSNAP1, CHD3,
AP3D1, TBC1D2B, SNF8, TJP1, NSMCE3, CTNNA1, COPG1, PSMD9, NEK9, CDK6, TEDC1, TUBB2A, BCAP31, SNX3, RFC4, TOMM34, VPS35, DYNC1I2, RPL10A, NRAS, ATG4B, RAB8A, HTATSF1, MAPRE1, SNX4,
ACTR3B, VPS51, ATG3, ANKMY2, MOB1A, SLC25A33, VPS29, CAPNS1, USP19, PRAF2, TM9SF1, IRF8, PDS5A, RAB11FIP5, POLR1C, H2AC14, UHRF2, CTNNB1, CCND2, EIF2AK4, XPO4, ATM, HNRNPM, VAPA, EWSR1,
RPL21, MYL6, SMAD3, CDC45, NIF3L1, ABL1, EIF2B5, RCBTB1, BAZ1A, RAB18, RPS18, CDC6, DNMBP, HNRNPD, SHB, ACTB, PPIA, HSP90AA2P, DOCK1, COPS4, H2AC7, ZRANB2, CYP2C8, NIBAN2, SMAD2,
DSG1, CELF1, CALML5, GABARAP, ARF1, SEPTIN8, H2AB1, TUBA1A, DCTN3, PRPF19, SERPINB2, ACAP2, PDCD6, KRT1, FLCN, E2F1, VAC14, DIDO1, CDT1, EPB41L3, EIF2B4, RAB5A, LEO1, GAA, SMYD3,
RSL1D1, CLK3, TIMM50, CCT3, SCYL2, CCND3, PPM1A, AP2A1, PSMC3, RUNX3, NME1, RPS6KA6, PLEC, ILF3, RPL36, E2F4, RHOT2, PFN1, PTMA, SQSTM1, VAMP3, SUGT1, ARRB2, RAB11B, DUSP9,
EIF4B, RRN3, G3BP1, CNOT7, MTFP1, CALR, ANK2, ANXA2, SNCA, DLAT, SCFD2, TRAPPC3, PHKA2, PCBP2, HSPA8, BAZ1B, SDHB, FLNB, RPS4X, HNRNPA1, SRSF7, RBBP6, CCDC50, STAG1, CCND1,
LRRC40, SCARB2, STX17, EPPK1, HNRNPK, TAP1, RPS6KA3, SFT2D3, SACM1L, SLC25A3, KRT6A, H2AC21, SMARCA4, FASN, TLN2, HNRNPDL, RBM10, LYN, GOLPH3, RPN1, RPL30, RAB9A, RPS6KA5, STUB1, PABPC4,
SEPTIN9, NUDT1, RPS6, ZC3HAV1, ACADM, ATP5F1C, H3C2, STX16, TCP1, PSMD10, AGK, RABEP1, HADHA, NUP214, ERGIC3, ASPM, RCN2, RBBP4, STARD10, ABR, WDR77, PFN2, IGF2BP3, ARHGAP17, ARHGEF10L,
CSTB, RPS8, EIF2B1, SIN3A, MZF1, HGS, GRIPAP1, CDC37, SEH1L, ILKAP, RBBP7, SP1, NOL12, MAPK3, TNFAIP8, SPIN3, POLR2E, IFIT3, ATP6V0D1, BIN1, PABPC1, SAG, DCTN2, LRP11, CAPZB,
TLN1, GTF2I, GABARAPL2, MYBBP1A, RO60, SCP2, HCFC1, LYAR, NBR1, BLOC1S6, KIF4A, FGD4, PPID, DDB1, PCBD1, DSC2, IRF6, AP1G1, TOP1, ANKRD12, ARID4A, BCCIP, CACYBP, RPL19, RBMXL2,
POLR1A, SPTBN1, MVP, EIF5A2, VASP, KRT16, RPL22, RAB1A, CUL4B, KRT13, RPL24, MYO7B, NAPG, MND1, ERH, COPS6, XRCC6, EXOC1, PRPF38B, AIFM1, IST1, PAK5, MMS19, HSPA7, HLA-C,
PPP1CC, HTT, SYNCRIP, SNRNP70, DBNL, PDCD2, NUP88, PIP, RPL8, RPL15, HNRNPH3, NAP1L1, ATP5PO, H4C6, SEC23A, ECH1, HSP90B1, LETM2, PPP1CB, FKBP5, KLHL32, ZW10, H1-2, APLP1, IGKV1-5,
SNRPC, HOOK1, PDE4D, H1-1, RPAP3, RAE1, RANBP6, SUPT16H, CHP1, SKP1, MAP3K14, ATG5, LUC7L2, AKT1S1, VIPAS39, PWP1, ILF2, CTTN, SMC1A, H1-3, ZWINT, APOBEC3B, DDAH2, RAD51C, MARCKS,
TIAL1, TAF15, MTOR, RFC1, STAT1, RAB15, SPIN1, CARM1, ATP5F1A, ACOX1, EIF4A1, PNPLA2, EEF1G, BCAP29, SENP3, NUP210, PRDX2, KLC4, RGL2, RPL7, SNX1, PLEKHH1, S100A11, EGLN1, BCLAF1,
PTGES3, TEX15, CTNND1, RALA, PSMB5, RBM34, AFDN, ACTA2, XRN2, CTPS1, STAMBPL1, HSPH1, ILK, RHOT1, SCAMP2, AHSA1, EPS8, TMEM160, HADHB, RPL13A, ENO2, RBM39, PIN1, RALB, MAP3K1,
DHX9, RPL35A, DAZAP2, PRRC2C, DGKZ, DDX3X, KIFC1, KRT3, UBB, RPL3, H2AC6, RPL18, ATP6V1B2, CTSD, HNRNPL, EHD4, SEC24C, CDKN2B, CUL3, TMPO, ZNF219, STX3, NUDT21, RPS5, HSPA9,
VDAC2, SNRPE, RPL13, PRKAR1A, STX18, H3C15, RPL31, TUBB1, NR3C1, ALDH9A1, RAN, DDX5, TCF3, UBXN1, NCAPG, COXFA4, CSNK1A1L, PAICS, PCBP1, RPL7A, KRT10, TXLNG, RPS6KA4, MYOCD, WASL,
ARL2, CAMK1, ZBTB16, RABL6, IGHG2, DGKE, PRDX3, PSMB1, EEF1B2, RPL14, VCP, RPRM, STARD5, SEPTIN2, EEF1A1, ZNF655, BARD1, SSB, KARS1, GRWD1, PLEKHG3, CASK, VPS4A, TP53, LAMP1,
CDK9, PDS5B, VPS28, OSBPL10, KYAT3, RSU1, IQGAP3, KIF2A, TFDP2, RAB43, KRT4, SRSF3, PDIA3, XPO7, RANGAP1, UBA52, PABPN1, RAP2B, GLMN, SETDB1, DUT, LIN7C, SEC24B, AHCY, CDK11A,
GOPC, ATR, PPP4R3A, ELMO3, RAB19, MIF, TJP2, ARF4, ENO1, ZNF335, ZNF101, TEX10, STAM, RAB13, PRPH, CDC5L, BMPR1B, COPB1, STAT3, PELP1, RPL4, BIRC5, F7, BCL11A, TGFBR1,
ECSIT, TARS2, HSPA4, CCNE1, WDR45B, GSN, LGR5, VAPB, ATP5F1B, RIMS1, CCT8, PTK2, FLNA, RAB39A, CCT2, CHMP2A, RAB5C, NUP98, DCD, SNX12, RPL5, LSM2, SF3B3, YAE1, GNB1,
RAP1GDS1, IFI27, SERTAD1, CDC42, ANXA3, ABL2, SNRPD2, PITPNA, NUP155, TFRC, ZSCAN1, EIF5A, CPSF6, RAB14, RANBP1, RPL12, IPCEF1, HNRNPA2B1, MAPK7, KRT14, STEAP3, BUB3, SYNE2, S100A16, MARK2,
FOXM1, WEE1, ANXA11, SEC22B, TTC9C, DOK1, ATP6V1H, HNRNPA3, RADX, ANKRD11, KIF1A, PLA2G4A, CISD2, ASAH1, ANXA9, TXLNA, SSBP1, H2BC13, TTC4, EXOC5, UNC45A, FKBPL, SRRT, SRRM2, HSPA6,
SNAP23, YWHAG, THRAP3, NSUN2, CCNA2, DNAJB6, PLEKHA5, RAB21, MTHFD1, TK1, ALDH3A2, RIF1, GPS1, RAP1A, RRAS2, ACTC1, ZFYVE1, PTBP1, HNRNPR, GSK3B, TRAPPC4, RPLP1, RAF1, MASP1, RB1,
DDOST, TFG, CDK13, VPS16, STRN3, KRT82, EXOC2, DNM2, DNAJB1, CSTF3, KRT6C, STX12, URGCP, CDC7, CCT4, SERPINB4, ARHGEF11, EHD1, DNAJA2, PPP1R12A, ANXA6, TUBA1C, SUV39H1, ANXA7, TCOF1,
HSD17B10, NUP50, HDAC2, GSTP1, PRKAB1, ERGIC1, SIGMAR1, CHMP1B, RPS6KA1, TMOD3, H1-0, USH1C, EZR, CDKN2C, VPS4B, TF, ARHGAP8, SHOX2, GPC6, EGFR, MAP2K3, YWHAZ, IPO5, U2AF2, CBR3,
MAPK8IP3, CSNK2A1, PARK7, CALM1, CDK5, LPCAT1, ARRB1, TFDP1, GNAI1, ALB, KRT2, HSP90AA1, RPS3A, TUBA3C, RAB35, KLC2, HSD17B4, PCNA, PGK1, COG4, RAB5B, EIF3B, WBP2, RPS2, GYS1,
RAPGEF4, RACGAP1, EXOSC9, ORC3, SLC30A9, BOLA2, RABL3, CIRBP, RHEB, EEF2, SAMHD1, LGALS3BP, TNRC6B, GEMIN4, COPS2, PRDX6, HNRNPU, PDCD4, FOXO1, TP53BP2, STBD1, UCHL3, CDKN1A, CHUK, APP,
GAPDH, RAB33B, RPLP0, RPL35, YTHDC2, TRIM21, UHRF1, RTN3, ATP5MG, ARCN1, C18orf32, CUL5, CYP4Z2P, GBF1, PPP5C, CIB1, RDX, GTF2B, SRC, PLEKHA7, LMNA, PHGDH, PSMC3IP, HPRT1, TMED10,
DDX1, NOLC1, WDR11, USP9X, PSMA6, FNBP1L, DYNC1H1, TTLL12, PHB2, GNAI3, RPL10L, RUVBL2, CEP43, XPOT, NUDC, CDKN1C, EPS8L3, KRT17, ARL8A, DGAT2L7P, COMMD3, ALDH2, H2AZ1, RPS23, ZFPL1,
MCM4, TAB1, SEC31A, GYG1, EIF2B2, PPP2CA, SNRPD3, GDI2, AURKB, KRT5, ADRM1, RASL11A, BRMS1, CPNE3, DLD, BSN, FAM91A1, ARAP1, KEAP1, KBTBD6, RMND1, VAV2, MATR3, QPCT, SWAP70,
SNPH, TARDBP, SAP130, TRIM24, MAPKAPK3, CDKN2A

Link: http://www.ncbi.nlm.nih.gov/gene/1019
